PMC11625982-AJH-100-10-s001.pdf-9-ETS1_ETS1
Homo sapiens, Harmonizome dataset Rummagene Transcription Factor Associations 2026

Study: PMC11625982
Set type: transcription factor
Association: gene-transcription factor associations from automated text-mining of biomedical literature
Measurement: association by text-mining

Genes (79):
AFM, ALG3, BRCA2, BTG1, CADPS2, CAMTA1, CARNS1, CFAP44, COL5A2, CSMD1, CYP4F11, DAB2IP, DCAF12L1, DGKI, DKK3, DNAH11, DPP10, DYNC1LI1, EFEMP1, EIF2AK4, EIF5B, ELMO3, EMP1, EPHA5, FAM120C,
FAT3, FER1L5, FGFR2, FOXO1, GABRA4, GABRA5, GDPD1, GRIA4, INO80, INO80B, KIFBP, KLHL30, LPIN1, LRP1B, MARCHF4, MCIDAS, MDGA2, MUC3A, MYBPC3, MYLK, NCAM2, NDUFAF6, NRXN1, OLIG3, OR8K1,
ORAI3, PARD3, PCBP2, PCLO, PDE8B, PKP3, PLEKHA5, PRLR, PTPRZ1, RAB18, RAI1, RXFP2, RYR2, SEPTIN10, SLC2A2, SLCO1B3, SUGCT, SYDE2, TACC2, TIPARP, TMEM168, TMEM225B, UNC13C, VWA3B, VWA5B1,
WDFY4, WDR24, XIRP2, ZNF114
